Organism: Homo sapiens
Source: GenCC gene-disease validity submissions

Genes (1):
- GEMIN5 (gem nuclear organelle associated protein 5): definitive (autosomal recessive, ClinGen) PMID:33963192 PMID:34569062; strong (autosomal recessive, Labcorp Genetics (formerly Invitae)) PMID:33963192; strong (autosomal recessive, G2P) PMID:33963192; strong (autosomal recessive, PanelApp Australia) PMID:33963192

Disease: neurodevelopmental disorder with cerebellar atrophy and motor dysfunction
Identifier: MONDO:0859152
